Gene set: PMC3141076__F6
Species: Homo sapiens
Database: Harmonizome dataset PFOCR Pathway Figure Associations 2023
Description: Integrated Expression Profiling and Genome-Wide Analysis of ChREBP Targets Reveals the Dual Role for ChREBP in Glucose-Regulated Gene Expression (Pathway Figure Optical Character Recognition, )
Study: PMC3141076
Link: https://pfocr.wikipathways.org/figures/PMC3141076__F6.html
Set type: pathway

Genes (9):
DCT DGAT2 FASN GAPDH GPD1 MOGAT2 PCK1 PDK2 PKLR
